Regulator: Nkx2-1 (NK2 homeobox 1)
Species: Mus musculus
Database: RegNetwork

Targets (30):
- Aqp1 (aquaporin 1)
- Tpo (thyroid peroxidase)
- Gata6 (GATA binding protein 6)
- Wnt7b (WNT family member 7B)
- Spdef (SAM pointed domain containing ets transcription factor)
- Foxa1 (forkhead box A1)
- Tbr1 (T-box brain transcription factor 1)
- Cdh1 (cadherin 1)
- Smarca4 (SWI/SNF related, matrix associated, actin dependent regulator of chromatin, subfamily a, member 4)
- Tshr (thyroid stimulating hormone receptor)
- Dio2 (deiodinase, iodothyronine, type II)
- Tg (thyroglobulin)
- Fgf10 (fibroblast growth factor 10)
- Pax8 (paired box 8)
- Mixl1 (Mix paired-like homeobox)
- Gsx2 (GS homeobox 2)
- Hoxc12 (homeobox C12)
- Scgb1a1 (secretoglobin, family 1A, member 1)
- Shh (sonic hedgehog signaling molecule)
- Emx2 (empty spiracles homeobox 2)
- Parp2 (poly (ADP-ribose) polymerase family, member 2)
- Vsx1 (visual system homeobox 1)
- Hnf4g (hepatocyte nuclear factor 4, gamma)
- Sftpc (surfactant associated protein C)
- Slc26a4 (solute carrier family 26, member 4)
- Abca3 (ATP-binding cassette, sub-family A member 3)
- Foxa2 (forkhead box A2)
- Casr (calcium-sensing receptor)
- Hoxa9 (homeobox A9)
- Nr2f6 (nuclear receptor subfamily 2, group F, member 6)
